DGKZ (Homo sapiens): relations recorded in MSigDB transcription factor motif sets

DGKZ has its expression controlled by ELF1; ELK1; ETS1; ETS2; ETV4; GABPA; GABPB2; GTF2A1; GTF2A2; LEF1; MAZ; MYOG; PAX4; PCBP1; RUNX1; SPI1; STAT5B; TCF3; TP53; ZBTB14; ZEB1.